# pituitary adenylate cyclase-activating polypeptide receptor binding

Organism: Rattus norvegicus
Source: Gene Ontology annotations
Aspect: molecular function
Evidence codes: IDA direct assay

Binding to a pituitary adenylate cyclase-activating polypeptide receptor.

Genes annotated directly (1):
- Adcyap1 (adenylate cyclase activating polypeptide 1): enables, IDA PMID:8238511

Identifier: GO:0031858
Synonyms: PACAP receptor binding; pituitary adenylate cyclase activating peptide receptor binding
Parent terms: is a neuropeptide receptor binding
